Disease: hidradenitis suppurativa
Species: Homo sapiens
Database: Rat Genome Database disease ontology annotations
Description: A hidradenitis that is characterized by chronic inflammation of the apocrine sweat glands, has symptom painful nodules, abscesses, sinus tract formation, scarring, erythema, pruritis, and pain, and has material basis in chronic inflammation of the apocrine sweat glands leading to recurrent folliculitis and an accompanying immune response that worsens inflammation.
Identifier: DOID:2280
Synonyms: acne inversa; acne inversas; suppurative hidradenitis
Parent terms: is a hidradenitis; is a Bacterial Skin Diseases; is a Suppuration
Child terms with annotated genes: Familial Hidradenitis Suppurativa (3)
Evidence codes: EXP inferred from experiment; HEP high-throughput expression pattern; IAGP association of genotype and phenotype; IEP expression pattern

Genes annotated directly (11):
- AFG2A (AAA ATPase AFG2A): IAGP from ClinVar PMID:25741868
- CD163 (CD163 molecule): IEP PMID:29603182
- GJB2 (gap junction protein beta 2): EXP from CTD PMID:16172043
- IL17D (interleukin 17D): sexual dimorphism, HEP PMID:32031713
- IL32 (interleukin 32): exacerbates, IEP PMID:28301691
- LCN2 (lipocalin 2): disease progression, IEP PMID:28256718
- MEFV (MEFV innate immunity regulator, pyrin): EXP from CTD PMID:27106250
- NLRP3 (NLR family pyrin domain containing 3): EXP from CTD PMID:27106250
- NOD2 (nucleotide binding oligomerization domain containing 2): EXP from CTD PMID:27106250
- PSTPIP1 (proline-serine-threonine phosphatase interacting protein 1): EXP from CTD PMID:27106250
- TNF (tumor necrosis factor): IAGP PMID:23106544

Further genes annotated to more specific terms (3):
NCSTN, PSEN1, PSENEN
